Organism: Homo sapiens
Source: MSigDB 2026.2.Hs, Human Phenotype Ontology

Members (72):
RPL35 YWHAZ GAA UROD LZTR1 RPS17 SLC35D1 RPL26 ALG1 RPS15A GRIP1 PPP3CA TSR2 CCBE1 FLT4 CALCRL THOC2 EPHB4 HEATR3 RPS10 FOXF1 GATA1 RPS19 RPS26 MDFIC
RPL11 UROS RPS27 RPL5 NEK8 RPS24 CTSA QRSL1 RPL8 MUSK NDUFB10 RPL15 RPS28 RPL27 ALPK3 MCM10 COL1A2 NR1H4 SCN5A RPS6KC1 LARS2 RPS20 GBA1 PMM2 DST
CARS2 SCN4A RRAGC PIEZO1 FOXC2 NEXN ADA2 RPL9 GATC RPL18 RPS7 NPHP3 THSD1 SOX18 RPL31 RPL35A GATB CRLS1 COL1A1 PKLR LBR RPS29

Gene set: HP_NONIMMUNE_HYDROPS_FETALIS
Nonimmune hydrops fetalis. A type of hydrops fetalis in which there is no identifiable circulating antibody to red blood cell antigens . [https://orcid.org/0000-0002-0736-9199]
Exact source: HP:0001790
